Organism: Homo sapiens
Source: Harmonizome dataset GO Biological Process Annotations 2015
Set type: biological process

Genes (1142):
A2M ABCB5 ABI1 ABL1 ABR ACE ACIN1 ACOD1 ACTB ACTG1 ACTR2 ACTR3 ACVR1B ACVR2A ADA ADAM10 ADAM17 ADAM8 ADAR ADCYAP1 ADIPOQ ADK ADORA1 ADORA2B ADORA3
AGO1 AGO2 AGO3 AGO4 AHR AIF1 AIM2 AKT1 AKT1S1 ALOX15 AMBP ANGPT1 ANKRD17 ANKRD54 ANXA1 AP1B1 AP1G1 AP1M1 AP1M2 AP1S1 AP1S2 AP1S3 AP2A1 AP2A2 AP2B1
AP2M1 AP2S1 AP3B1 AP3D1 APC APCS APLF APOA1 APOA2 APOBEC3F APOBEC3G APOD AQP3 ARF1 ARNT ARPC1A ARPC2 ARPC3 ARPC5 ARRB2 ASXL2 ATF1 ATF2 ATG5 ATM
ATP11C ATP6AP1 ATP6V1H ATXN1L AXL AZGP1 B2M BAD BAIAP2 BANK1 BAX BCAR1 BCL10 BCL2 BCL6 BCR BDKRB1 BGLAP BIRC2 BIRC3 BLK BLM BLOC1S3 BLOC1S6 BMP4
BMP5 BMX BPI BPIFB1 BRK1 BST1 BST2 BTC BTK BTLA BTN2A2 BTN3A1 C1QA C1QB C1QBP C1QC C1R C1RL C1S C2 C3 C3AR1 C4BPA C4BPB C5
C5AR1 C5AR2 C6 C7 C8A C8B C8G C9 CA2 CACNA1F CACNB3 CACNB4 CACTIN CADM1 CALR CAMK1D CAMK4 CARD11 CARD9 CARMIL2 CARTPT CASP3 CASP8 CASP9 CAV1
CBLB CCL19 CCL2 CCL20 CCL21 CCL24 CCL25 CCL28 CCL3 CCL5 CCL7 CCR1 CCR2 CCR7 CD101 CD14 CD160 CD19 CD1D CD2 CD200 CD200R1 CD209 CD226 CD24
CD247 CD27 CD274 CD276 CD28 CD300A CD34 CD36 CD37 CD38 CD3D CD3E CD3G CD4 CD40 CD40LG CD46 CD47 CD5 CD55 CD59 CD74 CD79A CD79B CD80
CD81 CD83 CD86 CD8A CD8B CD96 CDC37 CDC42 CDC73 CDH1 CDK1 CDK6 CDKN1A CDKN1B CEBPB CFB CFD CFH CFHR1 CFHR5 CFI CFL1 CFP CGAS CHRNB2
CHUK CIB1 CLC CLCF1 CLEC7A CLPTM1 CLU CMKLR1 CMTM3 CNPY3 CNR1 CNR2 COCH COL3A1 COLEC12 CORO1A CR1 CR2 CREB1 CREB3 CRHR1 CRK CRP CRTAM CSF1
CSF3 CSK CTLA4 CTNNB1 CTNNBIP1 CTR9 CTSB CTSG CTSH CTSK CTSL CTSS CUL4A CXADR CXCL1 CXCL10 CXCL11 CXCL12 CXCL13 CXCL2 CXCL3 CXCL5 CXCL6 CXCL8 CXCL9
CXCR2 CXCR3 CYFIP2 CYLD DAB2IP DCSTAMP DDX60 DHPS DHX58 DLG1 DLL1 DMBT1 DNAJA3 DOCK1 DOCK2 DPP4 DTX1 DUSP10 DUSP3 DUSP4 DUSP6 DUSP7 EBI3 ECM1 EDN1
EDN2 EDN3 EDNRA EFNB1 EGF EGFR EGR3 EIF2AK2 ELANE ELF1 ELK1 ELMO1 ELMO2 ELMOD2 ENAH ERAP1 ERBB2 ERBB3 ERBB4 EREG ESRRA ETS1 EXOSC3 F2RL1 F7
FADD FAS FBXO7 FCER1A FCER1G FCER2 FCGR1A FCGR1BP FCGR2A FCGR2B FCGR3A FCGRT FCN1 FCN2 FCN3 FCRL5 FCRLB FER FERRY3 FES FFAR2 FFAR3 FGF1 FGF10 FGF16
FGF17 FGF18 FGF19 FGF2 FGF20 FGF22 FGF23 FGF3 FGF4 FGF5 FGF6 FGF7 FGF8 FGF9 FGFR1 FGFR2 FGFR3 FGFR4 FGR FKBP1A FLCN FLT3 FLT3LG FNIP1 FOS
FOXC1 FOXF1 FOXJ1 FOXN1 FOXO1 FOXO3 FOXO4 FOXP1 FOXP3 FRS2 FSHB FSHR FSTL3 FYB1 FYN FZD5 GAB1 GAB2 GABPA GAL GAS6 GATA1 GATA2 GATA3 GCSAM
GFI1 GGT1 GLI2 GLI3 GLMN GNAS GPAM GPER1 GPLD1 GPR183 GPR55 GPR68 GPRC5B GPX1 GPX2 GRAP2 GRB2 GREM1 GSK3A GSK3B HAX1 HBEGF HCAR2 HCK HCST
HERC5 HES1 HES5 HFE HHLA2 HIF1A HLA-DMB HLA-DOA HLA-DOB HLA-DPA1 HLA-DPB1 HLA-DQA2 HLA-DQB1 HLA-DQB2 HLA-DRA HLA-DRB1 HLA-DRB3 HLA-DRB4 HLA-DRB5 HLA-E HLA-F HLA-G HLX HMGB2 HMGB3
HMOX1 HOXA5 HOXA7 HOXA9 HOXB8 HPS1 HPX HRAS HRG HSP90AA1 HSP90AB1 HSP90B1 HSPD1 HSPH1 HTRA1 ICAM1 ICAM2 ICAM3 ICAM4 ICOS ID2 IDO1 IFI16 IFIH1 IFIT1
IFITM1 IFNA10 IFNA14 IFNA16 IFNA17 IFNA2 IFNA21 IFNA4 IFNA5 IFNA6 IFNA7 IFNA8 IFNAR1 IFNAR2 IFNB1 IFNG IFNGR1 IFNGR2 IFNK IFNL1 IFNL2 IFNL3 IFNL4 IFNLR1 IFT54
IGF1 IGF2 IGFBP2 IHH IKBKB IKBKE IKBKG IKZF1 IKZF3 IL10 IL12A IL12B IL12RB1 IL13 IL13RA1 IL15 IL17A IL18 IL1B IL2 IL20 IL20RB IL21 IL23A IL23R
IL27 IL27RA IL2RA IL3 IL31RA IL33 IL33R IL34 IL36B IL36R IL4 IL4R IL5 IL6 IL6R IL6ST IL7 IL7R INHA INHBA INPP4B INPP5D INS IRAK1 IRAK2
IRAK3 IRAK4 IRF1 IRF3 IRF4 IRF7 IRS1 IRS2 ISG15 ITCH ITGA2 ITGA2B ITGA4 ITGAL ITGAM ITGB1 ITGB2 ITGB7 ITK ITPKB ITPR1 ITPR2 ITPR3 JAG1 JAK1
JAK2 JAK3 JAM3 JAML JUN KCNN4 KDM1A KIR2DL1 KIR2DL2 KIR2DL3 KIR2DL4 KIR2DS1 KIR3DL1 KIR3DL2 KIT KITLG KL KLB KLF10 KLF13 KLHL6 KLRC1 KLRD1 KLRG1 KMT2E
KRAS KRT1 L3MBTL1 LAG3 LAMP1 LAT LAT2 LAX1 LBP LCK LCP2 LDB1 LEF1 LEO1 LEP LGALS1 LGALS3 LGALS8 LGMN LGR4 LIF LILRA1 LILRB1 LILRB4 LIME1
LIMK1 LMO2 LOC102725035 LPXN LRRC17 LRRC32 LSM14A LST1 LTA LTF LY96 LYN LYST MADCAM1 MAFB MALT1 MAP2K1 MAP2K2 MAP2K3 MAP2K4 MAP2K6 MAP2K7 MAP3K1 MAP3K14 MAP3K7
MAP3K8 MAPK1 MAPK10 MAPK11 MAPK14 MAPK3 MAPK7 MAPK8 MAPK9 MAPKAP1 MAPKAPK2 MAPKAPK3 MARCO MASP1 MASP2 MAVS MBL2 MDM2 MED1 MEF2A MEF2C MEIS1 MEIS2 MERTK MIA3
MICA MICB MIF MILR1 MITF MIXL1 MLST8 MMP2 MMP28 MNDA MOG MOV10 MPP1 MR1 MS4A2 MSN MTOR MTUS1 MUC5B MUL1 MYB MYC MYD88 MYH2 MYO10
MYO1C MYO1F MYO1G MZB1 N4BP2L2 NCK1 NCK2 NCKAP1 NCKAP1L NCKIPSD NCR1 NCR3 NDFIP1 NECTIN2 NF1 NFAM1 NFATC1 NFATC2 NFATC3 NFKB1 NFKB2 NFKBIA NFKBIB NFKBID NFKBIL1
NKAP NLRC4 NLRC5 NLRP10 NLRP6 NLRX1 NOD1 NOD2 NOS2 NOTCH1 NR1D1 NR1H2 NR1H3 NR4A1 NRARP NRAS NRG1 NRG2 NRG4 NSD2 OCSTAMP OGT OLFM4 ORM1 ORM2
OTULIN P2RX7 PACS1 PADI2 PAF1 PAG1 PAK1 PAK2 PAK3 PARP9 PAWR PAXIP1 PCBP2 PCID2 PDCD1 PDCD1LG2 PDCD2 PDE4B PDE4D PDE5A PDGFA PDGFB PDGFRA PDGFRB PDPK1
PELI1 PELI2 PELI3 PF4 PF4V1 PGLYRP1 PGLYRP2 PGLYRP3 PGLYRP4 PHLPP1 PHLPP2 PHPT1 PIAS1 PIGR PIK3AP1 PIK3C3 PIK3CA PIK3CB PIK3CD PIK3R1 PIK3R2 PIK3R4 PIK3R6 PIP PLA2G10
PLA2G1B PLA2G6 PLA2G7 PLCB1 PLCG1 PLCG2 PLCL2 PLD2 PLEKHA1 PLPP4 PLSCR1 PLVAP PM20D1 PNP POLR3B POLR3C POLR3D POLR3F POLR3G PPARG PPARGC1B PPBP PPM1B PPP2R3C PPP2R5D
PPP3CA PPP3CB PPP3R1 PRDM1 PRELID1 PRKCA PRKCB PRKCD PRKCE PRKCH PRKCQ PRKCZ PRKD2 PRMT1 PRNP PROS1 PRXL2A PSEN1 PSEN2 PSMB4 PTEN PTGER4 PTK2 PTK2B PTPN1
PTPN11 PTPN2 PTPN22 PTPN6 PTPRC PTPRE PTPRJ PURB PVR PYCARD RAB7B RABGEF1 RAC1 RAC2 RAET1E RAF1 RAG1 RARA RARRES2 RASGRP1 RASSF2 RB1 RBCK1 RBFOX2 RBM15
RBP4 RC3H1 RCOR1 REG3G RELA RFTN1 RGCC RHBDD3 RICTOR RIGI RIPK1 RIPK2 RIPK3 RNF135 RNF216 RNF31 RNF41 RORA RORC RPS19 RPS27A RPS6KA1 RPS6KA2 RPS6KA3 RPS6KA5
RPS6KB2 RSAD2 RUNX1 S100A14 S100A7 SAMHD1 SAMSN1 SARM1 SART1 SASH3 SCGB1A1 SCIN SELE SELENOS SELL SELP SEMA7A SENP1 SERPINB4 SERPINB9 SERPINE1 SERPING1 SFRP1 SFTPD SH2B2
SH2D1A SH2D1B SHC1 SHH SHPK SIAE SIGLEC15 SIN3A SIRPG SIRT1 SIT1 SKAP1 SKIC8 SLA2 SLC11A1 SLC25A6 SLC46A2 SLC7A2 SLIT2 SMAD3 SMAP1 SMURF1 SNCA SNX4 SNX6
SOCS1 SOCS3 SOCS5 SOCS6 SOD1 SOS1 SOX11 SOX13 SOX9 SPACA3 SPG21 SPI1 SPINK5 SPNS2 SPON2 SPPL2A SPPL2B SPTA1 SRC STAT1 STAT2 STAT5A STAT5B STAT6 STING1
STK10 STK11 STOML2 STX4 STX7 STXBP2 SUMO1 SUPT6H SUSD4 SYK TAB1 TAB2 TAB3 TAC1 TACR1 TAL1 TANK TAP2 TAPBPL TARBP2 TBC1D10C TBK1 TBX21 TEC TEK
TESC TESPA1 TFE3 TFF2 TGFB1 TGFB2 TGFB3 TGFBR2 THBS1 THBS4 THEM4 THEMIS THEMIS2 THOC1 THOC5 THPO THY1 TICAM1 TIGIT TIPE2 TIRAP TKFC TLR1 TLR10 TLR2
TLR3 TLR4 TLR5 TLR6 TLR7 TLR8 TLR9 TMEM102 TMEM176A TMEM176B TMEM64 TMIGD2 TNF TNFAIP3 TNFRSF13B TNFRSF13C TNFRSF14 TNFRSF21 TNFRSF4 TNFSF11 TNFSF13 TNFSF13B TNFSF14 TNFSF18 TNFSF4
TNFSF9 TNIP1 TNIP2 TNIP3 TNRC6A TNRC6B TNRC6C TOB2 TRAF2 TRAF3 TRAF3IP2 TRAF6 TRAFD1 TRAT1 TREM2 TRIB3 TRIL TRIM15 TRIM27 TRIM38 TRIM5 TRPM4 TSC2 TSC22D3 TSPAN32
TSPAN6 TWIST2 TXK TYK2 TYRO3 TYROBP UBA52 UBASH3A UBB UBC UBE2D1 UBE2D2 UBE2D3 UBE2N ULBP1 ULBP3 UNC13D UNC93B1 USP17L2 USP18 VAMP2 VAMP3 VAMP7 VAMP8 VASP
VAV1 VAV2 VAV3 VCAM1 VEGFA VEGFC VEGFD VNN1 VSIG4 VSIR VTCN1 VTN WAS WASF2 WASL WIPF1 WIPF2 WIPF3 WNT3A WNT5A XBP1 XCL1 XIAP YES1 YWHAB
ZAP70 ZBP1 ZBTB1 ZBTB16 ZBTB46 ZC3H12A ZC3H8 ZEB1 ZFP36 ZFPM1 ZNF16 ZNF335 ZNF580 ZNF675 ZNHIT1 ZP3 ZP4

Gene set: regulation of immune system process
Any process that modulates the frequency, rate, or extent of an immune system process. (Gene Ontology, GO_0002682)
Link: http://amigo.geneontology.org/amigo/term/GO:0002682
